# Mesenchymal stromal cell, Undefined

Organism: Homo sapiens
Source: CellMarker 2.0
Tissue: Undefined
Condition: normal

Marker genes (46):
- ITGA3 (integrin subunit alpha 3): review (PMID 24158496)
- TNFRSF1A (TNF receptor superfamily member 1A): reported as CD120a; review (PMID 24158496)
- NGFR (nerve growth factor receptor): reported as CD271; review (PMID 24158496)
- CD44 (CD44 molecule (IN blood group)): experiment (PMID 32128074); review (PMID 24158496)
- CSPG4 (chondroitin sulfate proteoglycan 4): reported as NG2; review (PMID 24158496)
- CD55 (CD55 molecule (Cromer blood group)): review (PMID 24158496)
- ITGA2 (integrin subunit alpha 2): review (PMID 24158496)
- ITGA1 (integrin subunit alpha 1): reported as CD49a; review (PMID 24158496)
- CD63 (CD63 molecule): review (PMID 24158496)
- CDH1 (cadherin 1): reported as CD324; review (PMID 24158496)
- THY1 (Thy-1 cell surface antigen): reported as CD90; experiment (PMID 27989346, 32128074); review (PMID 24158496)
- ITGB1 (integrin subunit beta 1): reported as CD29; review (PMID 24158496)
- ERBB2 (erb-b2 receptor tyrosine kinase 2): reported as CD340; review (PMID 24158496)
- IL4R (interleukin 4 receptor): reported as CD124; review (PMID 24158496)
- NCAM1 (neural cell adhesion molecule 1): reported as CD56; review (PMID 24158496)
- MCAM (melanoma cell adhesion molecule): reported as CD146; experiment (PMID 32128074); review (PMID 24158496)
- STRO-1: review (PMID 24158496)
- PTPRC (protein tyrosine phosphatase receptor type C): reported as CD45; experiment (PMID 27989346)
- ENG (endoglin): experiment (PMID 27989346, 32128074); review (PMID 24158496)
- TFRC (transferrin receptor): reported as CD71; review (PMID 24158496)
- CD99 (CD99 molecule (Xg blood group)): review (PMID 24158496)
- CD59 (CD59 molecule (CD59 blood group)): review (PMID 24158496)
- CD3: review (PMID 24158496)
- ADGRE5 (adhesion G protein-coupled receptor E5): reported as CD97; review (PMID 24158496)
- CD58 (CD58 molecule): review (PMID 24158496)
- PDGFRB (platelet derived growth factor receptor beta): review (PMID 24158496)
- CD34 (CD34 molecule): experiment (PMID 27989346); review (PMID 24158496)
- ITGB3 (integrin subunit beta 3): reported as CD61; review (PMID 24158496)
- FZD9 (frizzled class receptor 9): reported as CD349; review (PMID 24158496)
- VCAM1 (vascular cell adhesion molecule 1): reported as CD106; review (PMID 24158496)
- MME (membrane metalloendopeptidase): reported as CD10; review (PMID 24158496)
- ALCAM (activated leukocyte cell adhesion molecule): reported as CD166; review (PMID 24158496)
- ITGA6 (integrin subunit alpha 6): reported as CD49f; review (PMID 24158496)
- alpha-SMA: review (PMID 24158496)
- ITGAV (integrin subunit alpha V): reported as CD51; review (PMID 24158496)
- CD9 (CD9 molecule): review (PMID 24158496)
- NRP1 (neuropilin 1): reported as CD304; review (PMID 24158496)
- ITGB4 (integrin subunit beta 4): reported as CD104; review (PMID 24158496)
- SLC3A2 (solute carrier family 3 member 2): reported as CD98; review (PMID 24158496)
- ITGB2 (integrin subunit beta 2): reported as CD18; review (PMID 24158496)
- ANPEP (alanyl aminopeptidase, membrane): reported as CD13; review (PMID 24158496)
- ISLR (immunoglobulin superfamily containing leucine rich repeat): review (PMID 31221024)
- ICAM1 (intercellular adhesion molecule 1): reported as CD54; review (PMID 24158496)
- ITGA5 (integrin subunit alpha 5): reported as CD49e; review (PMID 24158496)
- CD276 (CD276 molecule): review (PMID 24158496)
- NT5E (5'-nucleotidase ecto): reported as CD73; experiment (PMID 27989346, 32128074); review (PMID 24158496)

Cell Ontology: CL:0000134
Papers: Natural history of mesenchymal stem cells, from vessel walls to culture vessels. Cellular and molecular life sciences : CMLS 2013 (PMID 24158496) | Assessment of Multipotent Mesenchymal Stromal Cells in Bone Marrow Aspirate From Human Calcaneus. The Journal of foot and ankle surgery : official publication of the American College of Foot and Ankle Surgeons 2016 (PMID 27989346) | Roles of the Mesenchymal Stromal/Stem Cell Marker Meflin in Cardiac Tissue Repair and the Development of Diastolic Dysfunction. Circulation research 2019 (PMID 31221024) | Small extracellular vesicles derived from human mesenchymal stromal cells prevent group 2 innate lymphoid cell-dominant allergic airway inflammation through delivery of miR-146a-5p. Journal of extracellular vesicles 2020 (PMID 32128074)
